Organism: Homo sapiens
Source: miEAA, NPInter mature

microRNAs (29):
hsa-miR-133a-3p, hsa-miR-4271, hsa-miR-153-3p, hsa-miR-130b-3p, hsa-miR-4272, hsa-miR-3140-3p, hsa-miR-4286, hsa-miR-592, hsa-miR-92a-2-5p, hsa-miR-125a-3p, hsa-miR-1915-3p, hsa-miR-1275, hsa-miR-4294, hsa-miR-4309, hsa-miR-579-3p, hsa-miR-139-3p, hsa-miR-516b-3p, hsa-miR-3198, hsa-miR-1265, hsa-miR-3142, hsa-miR-765, hsa-miR-18a-3p, hsa-miR-133b, hsa-miR-625-3p, hsa-miR-448,
hsa-miR-16-1-3p, hsa-miR-1225-3p, hsa-miR-432-3p, hsa-miR-125b-5p

microRNA set: PCDHGA10
